# PMC8863667-Table 1.docx-0-GSE23308 WT VS MINERALCORTICOID REC KO MACROPHAGE CORTICOSTERONE TREATED DN 1

Organism: Homo sapiens
Source: Enrichr library Rummagene signatures
Set type: gene sets mined from supplementary tables of open-access papers
Resource: https://rummagene.com/

Labelled down (41):
DYNLL1 EFNA5 ELAVL1 EMID1 EPRS1 ERO1A ETF1 ETV6 FAM32A FMR1 FOXK2 FOXN2 FPR1 GARS1 GDPD1 GLIPR2 GMFG GORASP2 GTF2A1 GTF2F1 GUCA2B HEATR6 HOXB2 HP HPR
HSPA5 IARS1 IDH3A IDNK IFNAR1 IGFBP5 IGFBP6 IKBKE IKZF4 IL1B IST1 ITGB1 JAG1 KCTD5 KHDC4 KISS1R

Study: PMC8863667, GSE23308
